substrate adhesion-dependent cell spreading
Xenopus tropicalis, Gene Ontology annotations

The morphogenetic process that results in flattening of a cell as a consequence of its adhesion to a substrate.

Identifier: GO:0034446
Synonyms: cell spreading during cell substrate adhesion; substrate adhesion dependent cell spreading
Parent terms: is a cell-substrate adhesion
Aspect: biological process
Evidence codes: IBA biological aspect of ancestor; IEA electronic annotation; ISS sequence or structural similarity

Genes annotated directly (2):
- popdc1 (popeye domain cAMP effector 1): acts upstream of or within, ISS
- lama5 (laminin subunit alpha 5): acts upstream of or within, IEA

Genes annotated directly: involved in, IBA (12):
- parvb (parvin beta)
- parva (parvin alpha)
- ntn4 (netrin 4)
- LOC100494394 (netrin-4)
- lamb1 (laminin subunit beta 1)
- pxn (paxillin)
- ilk (integrin linked kinase)
- parvg (parvin gamma)
- tgfb1i1 (transforming growth factor beta 1 induced transcript 1)
- lamb3 (laminin subunit beta 3)
- lamb4 (laminin subunit beta 4)
- XB5969698 (provisional ortholog of laminin subunit beta 4)
